Phenotype: atrioventricular cushion hypoplasia
Species: Mus musculus
Database: Mouse Genome Informatics, Mammalian Phenotype annotations of single-gene genotypes
Description: decrease in the number of normal cells in normal arrangement in the atrioventricular cushion, typically resulting in decreased size
Identifier: MP:0030992
Synonyms: hypoplastic atrioventricular cushion
Parent terms: is a decreased atrioventricular cushion size

Genes whose perturbation gives this phenotype (6):
- Shc1 (src homology 2 domain-containing transforming protein C1): Shc1<tm1Paw>/Shc1<tm1Paw> PMID:10809671
- Chd7 (chromodomain helicase DNA binding protein 7): Chd7<tm2a(EUCOMM)Wtsi>/Chd7<tm2a(EUCOMM)Wtsi> PMID:24293546
- Wnt4 (WNT family member 4): Wnt4<tm2(EGFP/cre/ERT2)Amc>/Wnt4<+> PMID:37000005
- Epha3 (Eph receptor A3): Epha3<tm1Abn>/Epha3<tm1Abn> PMID:17046737
- Ece1 (endothelin converting enzyme 1): Ece1<tm1Reh>/Ece1<tm1Reh> PMID:9449665
- Creld1 (cysteine-rich with EGF-like domains 1): Creld1<tm1.1Chlm>/Creld1<tm1.1Chlm> PMID:25328912
